Organism: Homo sapiens
Source: Harmonizome dataset GWASdb SNP-Phenotype Associations
Set type: phenotype
Association: gene-phenotype associations by manual GWAS curation
Measurement: genetic association by data aggregation from genome-wide association and other genetic association studies

Genes (24):
WDR70, LOC100506272, HPCAL1, LY86-AS1, ADAMTS13, TMEM117, MAMDC2, ITPK1, LMF1, PCBP3, ADAMTS17, PLEKHG1, VWC2L, STAM, NLRP5, PSORS1C1, ADD3, TDRD5, AK8, SLC39A11, PRKCA, PRKCE, RORA, SLCO3A1

Gene set: biliary atresia
A cholestasis characterized by blockage of the ducts that carry bile from the liver to the gallbladder. (Human Disease Ontology, DOID_13608)
Link: http://jjwanglab.org/gwasdb/gwasdb2/gwasdb2/go_trait/HP:0005912
